glycerol catabolic process
Dictyostelium discoideum, Gene Ontology annotations

The chemical reactions and pathways resulting in the breakdown of glycerol, 1,2,3-propanetriol, a sweet, hygroscopic, viscous liquid, widely distributed in nature as a constituent of many lipids.

Identifier: GO:0019563
Synonyms: glycerol breakdown; glycerol catabolism; glycerol degradation
Parent terms: is a glycerol metabolic process; is a alditol catabolic process
Aspect: biological process
Evidence codes: IBA biological aspect of ancestor; IEA electronic annotation

Genes annotated directly (4):
- DDB_G0278551 (hypothetical protein): involved in, IEA
- DDB_G0280371 (hypothetical protein): involved in, IEA
- DDB_G0283951 (hypothetical protein): involved in, IEA
- dhak (dihydroxyacetone kinase): involved in, IBA
